Organism: Canis lupus familiaris
Source: Gene Ontology annotations
Aspect: biological process
Evidence codes: IDA direct assay; IEA electronic annotation

Genes annotated directly (2):
- ZP2 (zona pellucida glycoprotein 2): involved in, IDA PMID:12052239
- ZP3 (zona pellucida glycoprotein 3): involved in, IDA PMID:12052239; IEA

Further genes annotated to more specific terms (11):
A0A8I3NRC4 A0A8I3P2N6 A0A8I3P2V1 A0A8I3PJN5 A0A8I3S934 C1QA C1QB C1QC C1S IGHM P01874

GO term: humoral immune response mediated by circulating immunoglobulin
An immune response dependent upon secreted immunoglobulin. An example of this process is found in Mus musculus.
Identifier: GO:0002455
Synonyms: circulating antibody mediated immune response; circulating immunoglobulin mediated immune response; humoral immune response mediated by circulating antibody
Parent terms: is a humoral immune response; is a immunoglobulin mediated immune response
Child terms with annotated genes: complement activation, classical pathway (11)
